Transcription factor: NHP10 (Nhp10p)
Species: Saccharomyces cerevisiae
Database: TFLink, small- and large-scale evidence

Targets (15):
- TY1A-A
- CTR2 (low-affinity Cu transporter)
- AGE1 (GTPase-activating protein AGE1)
- HAA1 (Haa1p)
- SNA2 (Sna2p)
- MSH4 (MutS family protein MSH4)
- SOP4 (Sop4p)
- MUD1 (Mud1p)
- TY2A-F
- API2 (Api2p)
- YUH1 (ubiquitin-specific protease YUH1)
- RGI2 (Rgi2p)
- REC8 (Rec8p)
- TY2B-F
- PRE1 (proteasome core particle subunit beta 4)
